# habituation

Organism: Caenorhabditis elegans
Source: Gene Ontology annotations
Aspect: biological process
Evidence codes: IMP mutant phenotype

A decrease in a behavioral response to a repeated stimulus. This is exemplified by the failure of a person to show a startle response to a loud noise that has been repeatedly presented.

Genes annotated directly (4):
- cat-2 (Biopterin-dependent aromatic amino acid hydroxylase family profile domain-containing protein;Tyrosine 3-monooxygenase): involved in, IMP PMID:14739932
- dop-1 (Dopamine receptor 1): involved in, IMP PMID:14739932
- glr-1 (Glutamate receptor 1): involved in, IMP PMID:11439453
- magi-1 (Guanylate kinase;Membrane-associated guanylate kinase, WW and PDZ domain-containing protein 2;PDZ domain-containing protein): involved in, IMP PMID:19242552

Identifier: GO:0046959
Parent terms: is a nonassociative learning
